GOBP_CALCIUM_ION_EXPORT
Mus musculus, MSigDB 2026.2.Mm, GO biological process

calcium ion export

Exact source: GO:1901660

Members (5):
Atp2b1, Mcoln1, Atp2b4, Ryr2, Slc8a1
